Organism: Mus musculus
Source: CellMarker 2.0
Tissue: Brain
Condition: normal

Marker genes (195):
- Dipk2a: reported as 1190002N15Rik; single-cell sequencing (PMID 30078709)
- Prrt2: single-cell sequencing (PMID 30078709)
- Zeb2 (zinc finger E-box binding homeobox 2): single-cell sequencing (PMID 30078709)
- Pnck: single-cell sequencing (PMID 30078709)
- Hrh3 (histamine receptor H3): single-cell sequencing (PMID 30078709)
- Kif26b: single-cell sequencing (PMID 30078709)
- Tmem47: single-cell sequencing (PMID 30078709)
- Cacng5: single-cell sequencing (PMID 30078709)
- Glce: single-cell sequencing (PMID 30078709)
- Adgrb3: single-cell sequencing (PMID 30078709)
- Satb1: single-cell sequencing (PMID 30078709)
- Cpne6: single-cell sequencing (PMID 30078709)
- Sh2d7 (SH2 domain containing 7): single-cell sequencing (PMID 30078709)
- Dcbld2: single-cell sequencing (PMID 30078709)
- Rnd2: single-cell sequencing (PMID 30078709)
- Gldn: single-cell sequencing (PMID 30078709)
- Atp11a: single-cell sequencing (PMID 30078709)
- Bhlhe22: single-cell sequencing (PMID 30078709)
- Adprhl1: single-cell sequencing (PMID 30078709)
- Timp3: single-cell sequencing (PMID 30078709)
- Neurod1: single-cell sequencing (PMID 30078709)
- Tenm2: single-cell sequencing (PMID 30078709)
- Ndst3: single-cell sequencing (PMID 30078709)
- Clec18a: single-cell sequencing (PMID 30078709)
- Galnt13: single-cell sequencing (PMID 30078709)
- Mcm6: single-cell sequencing (PMID 30078709)
- Myom3: single-cell sequencing (PMID 30078709)
- Cit: single-cell sequencing (PMID 30078709)
- Fmn1: single-cell sequencing (PMID 30078709)
- Terf2: single-cell sequencing (PMID 30078709)
- Smim48: single-cell sequencing (PMID 30078709)
- Sncg: single-cell sequencing (PMID 30078709)
- Dcc: single-cell sequencing (PMID 30078709)
- Sema3a (sema domain, immunoglobulin domain (Ig), short basic domain, secreted, (semaphorin) 3A): single-cell sequencing (PMID 30078709)
- Kcnj9: single-cell sequencing (PMID 30078709)
- Egflam: single-cell sequencing (PMID 30078709)
- Eva1c: single-cell sequencing (PMID 30078709)
- Galk2: single-cell sequencing (PMID 30078709)
- Tspan2: single-cell sequencing (PMID 30078709)
- Magi1: single-cell sequencing (PMID 30078709)
- Gstp1: single-cell sequencing (PMID 30078709)
- Camk1d (calcium/calmodulin-dependent protein kinase ID): single-cell sequencing (PMID 30078709)
- Pcbd1: single-cell sequencing (PMID 30078709)
- Lemd1: single-cell sequencing (PMID 30078709)
- Plcd4: single-cell sequencing (PMID 30078709)
- Tmem117: single-cell sequencing (PMID 30078709)
- Kcnk3: single-cell sequencing (PMID 30078709)
- Rasgrf1: single-cell sequencing (PMID 30078709)
- Grm8: single-cell sequencing (PMID 30078709)
- Majin: reported as 1700123I01Rik; single-cell sequencing (PMID 30078709)
- Krt28: single-cell sequencing (PMID 30078709)
- Kcnip2: single-cell sequencing (PMID 30078709)
- Mknk1: single-cell sequencing (PMID 30078709)
- Arnt2: single-cell sequencing (PMID 30078709)
- Myo1h: single-cell sequencing (PMID 30078709)
- Pou4f1: single-cell sequencing (PMID 30078709, 30078710)
- F630111L10Rik (RIKEN cDNA F630111L10 gene): single-cell sequencing (PMID 30078709)
- Mgat4c: single-cell sequencing (PMID 30078709)
- Clrn1: single-cell sequencing (PMID 30078709)
- Tagln3: single-cell sequencing (PMID 30078710)
- Shisal1: reported as 1810041L15Rik; single-cell sequencing (PMID 30078709)
- Tpo: single-cell sequencing (PMID 30078709)
- Chst9: single-cell sequencing (PMID 30078709)
- Pirt: single-cell sequencing (PMID 30078709)
- Drd1: single-cell sequencing (PMID 30078709)
- Cyp1b1: single-cell sequencing (PMID 30078709)
- Ggact (gamma-glutamylamine cyclotransferase): single-cell sequencing (PMID 30078709)
- Ust (uronyl-2-sulfotransferase): single-cell sequencing (PMID 30078709)
- Prr15: single-cell sequencing (PMID 30078709)
- Cplx2 (complexin 2): single-cell sequencing (PMID 30078709)
- Sema4d: single-cell sequencing (PMID 30078709)
- Map3k20 (mitogen-activated protein kinase kinase kinase 20): reported as Zak; single-cell sequencing (PMID 30078709)
- Boc: single-cell sequencing (PMID 30078709)
- Nmrk1: single-cell sequencing (PMID 30078709)
- Pcsk2os1: single-cell sequencing (PMID 30078709)
- Pcdh9: single-cell sequencing (PMID 30078709)
- Mef2c: single-cell sequencing (PMID 30078709)
- Lgr5: single-cell sequencing (PMID 30078709)
- Mcub: reported as Ccdc109b; single-cell sequencing (PMID 30078709)
- Adgra1: single-cell sequencing (PMID 30078709)
- Crtac1: single-cell sequencing (PMID 30078709)
- Pcsk2: single-cell sequencing (PMID 30078709, 30078710)
- Tjp2: single-cell sequencing (PMID 30078709)
- Slc9a9: single-cell sequencing (PMID 30078709)
- Mrps6: single-cell sequencing (PMID 30078709)
- Gpr155: single-cell sequencing (PMID 30078709)
- Lypd1: single-cell sequencing (PMID 30078709, 30078710)
- Ttyh2: single-cell sequencing (PMID 30078709)
- Rbfox3: single-cell sequencing (PMID 30078709)
- Lrrcc1: single-cell sequencing (PMID 30078709)
- Antxr1: single-cell sequencing (PMID 30078709)
- Fam43b: single-cell sequencing (PMID 30078709)
- Dach1: single-cell sequencing (PMID 30078709)
- Sema3f: single-cell sequencing (PMID 30078709)
- P3h4: single-cell sequencing (PMID 30078709)
- Spock1: single-cell sequencing (PMID 30078709)
- Lgi1: single-cell sequencing (PMID 30078709)
- Lrrk2: single-cell sequencing (PMID 30078709)
- Ncald: single-cell sequencing (PMID 30078709)
- Luzp2: single-cell sequencing (PMID 30078709)
- Dusp6: single-cell sequencing (PMID 30078709)
- Triobp: single-cell sequencing (PMID 30078709)
- Ndst4: single-cell sequencing (PMID 30078709)
- Cyth3: single-cell sequencing (PMID 30078709)
- Ntng1: single-cell sequencing (PMID 30078709, 30078710)
- Ush1g: single-cell sequencing (PMID 30078709)
- Negr1: single-cell sequencing (PMID 30078709)
- Rgs12: single-cell sequencing (PMID 30078709)
- Fkbp9 (FK506 binding protein 9): single-cell sequencing (PMID 30078709)
- Obi1: reported as Rnf219; single-cell sequencing (PMID 30078709)
- Cdh8: single-cell sequencing (PMID 30078709)
- Emb: single-cell sequencing (PMID 30078709)
- Dennd2c: single-cell sequencing (PMID 30078709)
- Hopx (HOP homeobox): single-cell sequencing (PMID 30078709)
- Crim1: single-cell sequencing (PMID 30078709)
- Kcnc2: single-cell sequencing (PMID 30078709)
- Plod2: single-cell sequencing (PMID 30078709)
- Ldha: single-cell sequencing (PMID 30078709)
- Gab1: single-cell sequencing (PMID 30078709)
- Espn (espin): single-cell sequencing (PMID 30078709)
- Grxcr2 (glutaredoxin, cysteine rich 2): single-cell sequencing (PMID 30078709)
- Hap1: single-cell sequencing (PMID 30078709)
- Fam3c: single-cell sequencing (PMID 30078709)
- Hmcn1: single-cell sequencing (PMID 30078709)
- Epb41l4a (erythrocyte membrane protein band 4.1 like 4a): single-cell sequencing (PMID 30078709)
- Gm19557: single-cell sequencing (PMID 30078709)
- Vat1l: single-cell sequencing (PMID 30078709)
- Slitrk2: single-cell sequencing (PMID 30078709)
- Ca13 (carbonic anhydrase 13): single-cell sequencing (PMID 30078709)
- B4galt4: single-cell sequencing (PMID 30078709)
- Slc17a6 (solute carrier family 17 (sodium-dependent inorganic phosphate cotransporter), member 6): single-cell sequencing (PMID 30078709)
- Slit2: single-cell sequencing (PMID 30078709)
- Fanca: single-cell sequencing (PMID 30078709)
- Cacna1e: single-cell sequencing (PMID 30078709)
- Sorbs2: single-cell sequencing (PMID 30078709)
- Galnt14: single-cell sequencing (PMID 30078709)
- Prkar2b: single-cell sequencing (PMID 30078709)
- Ccdc162: single-cell sequencing (PMID 30078709)
- Rhbdl1: single-cell sequencing (PMID 30078709)
- Serp2: single-cell sequencing (PMID 30078709)
- Plcxd2 (phosphatidylinositol-specific phospholipase C, X domain containing 2): single-cell sequencing (PMID 30078709)
- Ehbp1l1: single-cell sequencing (PMID 30078709)
- Faim2: single-cell sequencing (PMID 30078710)
- Fkbp11: single-cell sequencing (PMID 30078709)
- Cckar: single-cell sequencing (PMID 30078709)
- Nrp1: single-cell sequencing (PMID 30078709)
- Thrsp: single-cell sequencing (PMID 30078709)
- St6galnac3: single-cell sequencing (PMID 30078709)
- Nalcn: single-cell sequencing (PMID 30078709)
- Zfp947: single-cell sequencing (PMID 30078709)
- Galntl6: single-cell sequencing (PMID 30078709)
- Parva: single-cell sequencing (PMID 30078709)
- Slco4a1: single-cell sequencing (PMID 30078709)
- Tmprss7: single-cell sequencing (PMID 30078709)
- Gm20063: single-cell sequencing (PMID 30078709)
- Cd164l2: single-cell sequencing (PMID 30078709, 30078710)
- Kcnip1: single-cell sequencing (PMID 30078709)
- Elfn2: single-cell sequencing (PMID 30078709)
- Pisd-ps1: single-cell sequencing (PMID 30078709)
- Fscn2: single-cell sequencing (PMID 30078709)
- Zfp536: single-cell sequencing (PMID 30078709)
- Robo2: single-cell sequencing (PMID 30078709)
- Robo1: single-cell sequencing (PMID 30078709)
- Diras2: single-cell sequencing (PMID 30078709)
- Esr2: single-cell sequencing (PMID 30078709)
- Scn2b: single-cell sequencing (PMID 30078709)
- Tsku: single-cell sequencing (PMID 30078709)
- Rgs10: single-cell sequencing (PMID 30078709)
- Plce1 (phospholipase C, epsilon 1): single-cell sequencing (PMID 30078709)
- Fut8: single-cell sequencing (PMID 30078709)
- Pcsk5: single-cell sequencing (PMID 30078709)
- Samd11: single-cell sequencing (PMID 30078709)
- Khdrbs2: single-cell sequencing (PMID 30078709)
- Elmod1: single-cell sequencing (PMID 30078709)
- Fgf5: single-cell sequencing (PMID 30078709)
- Ptk7: single-cell sequencing (PMID 30078709)
- Sphkap: single-cell sequencing (PMID 30078709, 30078710)
- Rph3a: single-cell sequencing (PMID 30078709, 30078710)
- Islr2: single-cell sequencing (PMID 30078709)
- Mstn: single-cell sequencing (PMID 30078709)
- BC030500: single-cell sequencing (PMID 30078709)
- Pcp4l1: single-cell sequencing (PMID 30078709)
- Gpx8: single-cell sequencing (PMID 30078709)
- Plxna2: single-cell sequencing (PMID 30078709)
- Glis1: single-cell sequencing (PMID 30078709)
- AI987944: single-cell sequencing (PMID 30078709)
- Runx1t1: single-cell sequencing (PMID 30078709)
- Anks1b: single-cell sequencing (PMID 30078709)
- Adam11: single-cell sequencing (PMID 30078709)
- Sptb: single-cell sequencing (PMID 30078709)
- Insyn1: reported as 6030419C18Rik; single-cell sequencing (PMID 30078709)
- Cdh4: single-cell sequencing (PMID 30078709)
- Ppp1r3b: single-cell sequencing (PMID 30078709)
- Arpp21: single-cell sequencing (PMID 30078709)
- Rab15: single-cell sequencing (PMID 30078709)

Cell type: Type IC spiral ganglion neuron, Brain
Cell Ontology: CL:0011113
Papers: Sensory Neuron Diversity in the Inner Ear Is Shaped by Activity. Cell 2018 (PMID 30078709) | Hair Cell Mechanotransduction Regulates Spontaneous Activity and Spiral Ganglion Subtype Specification in the Auditory System. Cell 2018 (PMID 30078710)
